Organism: Homo sapiens
Source: DSigDB
Evidence: text mining of abstracts

Genes named with it (1):
- VAMP7 (vesicle associated membrane protein 7): PMID 23104059, 22345643, 21835344, 22521722, 20378544, 20378544

Compound: sulfamethoxypyridazine
